# LA16c-313D11.10

Organism: Homo sapiens
Source: miEAA, NPInter mature

microRNAs (9):
hsa-miR-106a-3p, hsa-miR-143-3p, hsa-miR-205-5p, hsa-miR-28-3p, hsa-miR-3139, hsa-miR-4770, hsa-miR-6088, hsa-miR-665, hsa-miR-708-3p
